Organism: Homo sapiens
Source: ChEA3 tissue library, all tissues
Content: genes co-expressed with the factor in samples of this tissue

Co-expressed genes (300):
TLR9, MEF2B, NCF1C, TMEM109, CSK, RGS14, SHKBP1, PIK3CD, WAS, NCF1, GYG1P1, ARAF, PPP6R1, CORO1A, NUTM1, GRK6, TGFB1, NDOR1, HPS1, ADAM8, GRK2, FMNL1, RECQL5, TYK2, OR52N4,
STXBP2, CD22, SIPA1, CD300A, RHOG, CYBA, CCDC88B, CD37, DCAF15, TFEB, TRABD, VASP, IFT70A, TBC1D22A, PTPN6, TCIRG1, GMIP, GPSM3, NCF1B, LSP1, MAP4K1, LAPTM5, ARHGAP45, DOK3, LCP1,
KLF16, MOB3A, SLX9, LRCH4, MYO9B, REXO1, ARHGAP9, STAT6, POLG, APBB1IP, ALOX5, CLASRP, ZC3H3, PRR14, APOBR, RAB35, GNAI2, NBEAL2, FCRLA, HLA-E, MKNK2, FBRS, DENND1C, SYK, SPI1,
HCLS1, ANAPC2, CCND3, ELF4, ICAM3, ABCA7, SART1, FGD3, ATP2A3, GNB2, RELT, RAC2, BCL6, ZNF865, PRKCD, CD79A, VSIR, NADK, S1PR4, MED25, SH3BP1, CCDC69, CD19, XAB2, ARHGAP4,
R3HDM4, EFHD2, ARHGAP30, SKAP2, ARAP1, ZDHHC18, LIMD2, ARHGEF1, RANBP3, CRTC2, RIN3, TRAPPC14, ADGRE5, ABTB1, LRP10, OAZ1, UBALD2, CYTH1, SMAP2, SYVN1, COTL1, DBNL, PPP1R18, SLC10A3, STK40,
PPM1M, OGFR, BAX, DHX34, PKN1, ZYX, RBM38, MYO1F, HLA-B, UPF1, DEF6, ARRB2, IRAG2, SEPTIN9, FUT7, FCHO1, P2RY8, SBNO2, MAP3K11, TMEM259, RASSF5, MMP25, HLA-A, SELPLG, EML3,
ADRM1, PACS1, NUP210, PRMT2IP, IMPDH1, CCDC71, LLNLF-173C4.2, ANXA11, UNC13D, HDAC7, PIK3AP1, GATAD2A, IL10RB, CNPPD1, DOK1, TBKBP1, CYBC1, DEF8, PRCC, THAP11, PTK2B, POLD4, CNPY3, ELL, NCF4,
SNRNP70, TMC6, IL4R, RP11-649E7.8, EHBP1L1, WDR81, RFTN1, TAGLN2, PPAN-P2RY11, TBC1D10C, RPS6KA1, DNM2, MYO1G, NFAM1, FKBP8, C15orf62, RAVER1, INO80E, ABHD17A, HDAC10, CSF3R, TNFSF13B, ARPC1B, RPL28, UNC93B1,
TSPO, RARA, AP5B1, TAP1, XPO6, IKBKG, CARMIL2, RNH1, CSNK1G2, TNIP1, PARP10, CARD11, DOCK2, DHX37, MTCYBP22, RNF166, NLRX1, NFKB2, RP11-330H6.5, TMEM102, WIPF1, SF1, SYMPK, FGR, MCM5,
PLCB2, MAF1, SASH3, PSD4, ACAP1, FAM157A, CD79B, SF3A2, TMC8, MSRB1, IFITM2, LINC00265-2P, LRRC25, ATG2A, SH2B2, FAM53B, TREML2, DDA1, EIF3G, FPR1, CEACAM3, SDF4, LILRB3, U2AF2, GYG1P3,
AFG2B, INPP5D, PFN1, CD53, DPP7, TFE3, CORO7, RAB5C, USF2, ATG16L2, RASAL3, XXBAC-BPG246D15.9, ADGRG3, FLOT2, ARHGEF18, SCML4, SLC12A9, NCLN, FRAT1, GRAP, RPS6KA4, AKNA, ZNF787, ARHGAP27, HCK,
PRKD2, ARPC4, HLA-C, GTPBP6, CFP, ARHGAP25, CNN2, THEMIS2, NRROS, P2RX5, FERMT3, PITPNM1, ATP13A1, PXN, SIGLEC5, HSF1, BTK, FAAP100, RASGRP2, MIA-RAB4B, ACADS, CSF2RB, MAN2B1, ITGAX, RBM42

Transcription factor: BORCS8-MEF2B (BORCS8-MEF2B readthrough)
